Organism: Gallus gallus
Source: miRDB v6.0
Method: targets predicted by MirTarget, scored from 50 to 100; a score above 80 is most likely real

Predicted targets, score 80 to 90 (124):
LCOR, EML6, YBX3, TAF5, MXD1, ODF2, TMEM201, COMMD2, HMGN2P46, SESTD1, APCDD1L, SLC25A15, RAB12, CCDC85A, PXYLP1, GPCPD1, NAPB, PRDM11, CMTR2, PLEKHG1, TADA2B, CSPG4B, TROVE2, FAM168B, SGK1,
KDELR3, STAG2, UNKL, ADAMTS12, B3GNT5, MYO1B, BCO1, PRPSAP1, MFSD1, HEY2, HECW1, FBN3, ADAMTS18, NQO2, DPP8, OSBPL6, ELF2, MAP4K4, ARL8B, MBTD1, PLPPR5, MCOLN2, KIAA1549L, SCHIP1, AP1G1,
KDM5B, ADAM12, PIK3R1, DIO2, SCML4, MYCN, CD83, SHROOM2, NATD1, CPEB3, ANKRD13B, CHIC2, MLF1, ABCG1, FBXW7, SMURF2, BLMH, MARK3, MBTPS2, KDM4A, FIGN, CEP97, USP6NL, SNX19, FRMD4A,
ORMDL2, CCNL2, USP22, RUMY1, NANP, IP6K2, KDM4B, CASP3, JMY, DSCR3, KIF26A, SGMS2, TMEM169, MAST4, USP42, STX11, PLEKHF2, TRA2B, USP34, CCDC177, NCKAP5, ATP1B1, RGS9BP, HBP1, PITPNM2,
KDSR, FEM1B, ZNF654, MAPRE2, PAG1, SH3PXD2A, TDG, CAMK1D, CEP85, CDK6, DPY19L1, CPSF7, GOSR2, MFAP3, KLF4, JARID2, ZC4H2, MOSPD2, DPF2, ZBTB10, TCEANC2, PRSS23, DCUN1D3, PPP4R3B

Predicted targets, score 90 to 100 (115):
RAB30, NUDT4, KCTD5, PHF10, WNT9B, UBE2H, WASHC4, CLK2, PDIK1L, ATAD2B, NAV2, TRAF3, COL11A1, C1QTNF6, SPPL2C, PHC1, ADAMTS17, CNR1, COL6A2, WFDC1, RAP1GDS1, PXDN, BMT2, SLX4, PSMD13,
PPM1E, CRYBA1, SERPINH1, ASXL3, MYO16, ZFP36L1, KNDC1, ERLIN1, LIN54, TFAP2C, XKR6, COL4A1, NEXMIF, EML5, HACD1, GID8, TLL1, COL4A5, ENTPD1, PLP1, FBN2, FBN1, COL6A1, KIAA1549, CCNYL1,
XKR7, TET2, RNF19A, BRWD3, NUFIP2, COL5A1, COL9A1, ADAMTS6, PPP1R13B, MYNN, DOT1L, COL7A1, COL4A2, TUBB2B, LOXL2, MAPRE1, MAP6, MIEF1, PARG, YTHDF1, COL1A2, EML4, NAV3, SLCO5A1, FSTL1,
DAB2, HMCN1, IREB2, ELN, REV3L, COL6A3, FREM1, COL3A1, NPAS3, RLF, PCGF3, CBX6, COL8A1, FBLN2, WDHD1, DDX3X, EPC1, ADAMTS15, COL15A1, COL4A6, MPZL1, AMMECR1L, TRIB2, ADAMTS9, ADAMTS7,
TNFAIP3, COL5A2, KIF26B, UBE2V1, E2F7, MYBL2, VPS37B, DLG2, PMP22, PRSS35, ANKRD13C, GPATCH2, AKR1D1, SMTNL2, COL2A1

Transcript models since retired from RefSeq, score 80 or more (86):
- XM_001234658
- XM_004935577
- XM_004936544
- XM_004938345
- XM_004941321
- XM_004943520
- XM_004945280
- XM_004945282
- XM_015276045
- XM_015276224
- XM_015276699
- XM_015276702
- XM_015277475
- XM_015277823
- XM_015277824
- XM_015277857
- XM_015278701
- XM_015278708
- XM_015278735
- XM_015279206
- XM_015279318
- XM_015279386
- XM_015279387
- XM_015279699
- XM_015280412
- XM_015280483
- XM_015280485
- XM_015280725
- XM_015280966
- XM_015280967
- XM_015281617
- XM_015281619
- XM_015281620
- XM_015281621
- XM_015281779
- XM_015281895
- XM_015282969
- XM_015283174
- XM_015283381
- XM_015283382
- XM_015283984
- XM_015283993
- XM_015284635
- XM_015284687
- XM_015284688
- XM_015284689
- XM_015284690
- XM_015287841
- XM_015288288
- XM_015289144
- XM_015289151
- XM_015289202
- XM_015289203
- XM_015289564
- XM_015289934
- XM_015289935
- XM_015292263
- XM_015292264
- XM_015292274
- XM_015292470
- XM_015293331
- XM_015293374
- XM_015293375
- XM_015293376
- XM_015293377
- XM_015293378
- XM_015293534
- XM_015294519
- XM_015294520
- XM_015294629
- XM_015294631
- XM_015294823
- XM_015295360
- XM_015295361
- XM_015295365
- XM_015295366
- XM_015295367
- XM_015295686
- XM_015295688
- XM_015296211
- XM_015298698
- XM_015298701
- XM_015299865
- XM_415932
- XM_418870
- XM_425086

microRNA: gga-miR-29a-3p
